Skin_Dazard03_92genes
Homo sapiens, GeneSigDB

Table 1. Selected regulated genes in NHEK and SCC12B2 in response to UVB irradiation

Tissue: Skin
Study organism: Human
Platform: affy_HG-U95Av2
Source paper: PMID 12771951, Table11

Genes (90):
- GADD45B (growth arrest and DNA damage inducible beta)
- BAZ1B (bromodomain adjacent to zinc finger domain 1B)
- FYN (FYN proto-oncogene, Src family tyrosine kinase)
- TUSC2 (tumor suppressor 2, mitochondrial calcium regulator)
- H2BC12 (H2B clustered histone 12)
- HBEGF (heparin binding EGF like growth factor)
- CCN1 (cellular communication network factor 1)
- TSC22D1 (TSC22 domain family member 1)
- ERBB3 (erb-b2 receptor tyrosine kinase 3)
- DDIT3 (DNA damage inducible transcript 3)
- API5 (apoptosis inhibitor 5)
- RELA (RELA proto-oncogene, NF-kB subunit)
- CDKN1B (cyclin dependent kinase inhibitor 1B)
- MT2A (metallothionein 2A)
- CXCL2 (C-X-C motif chemokine ligand 2)
- FOS (Fos proto-oncogene, AP-1 transcription factor subunit)
- BAG5 (BAG cochaperone 5)
- HSPA2 (heat shock protein family A (Hsp70) member 2)
- MCL1 (MCL1 apoptosis regulator, BCL2 family member)
- CDKN1A (cyclin dependent kinase inhibitor 1A)
- H2AX (H2A.X variant histone)
- CXCL1 (C-X-C motif chemokine ligand 1)
- IL1B (interleukin 1 beta)
- PMAIP1 (phorbol-12-myristate-13-acetate-induced protein 1)
- WEE1 (WEE1 G2 checkpoint kinase)
- H1-10 (H1.10 linker histone)
- FAT2 (FAT atypical cadherin 2)
- PPBP (pro-platelet basic protein)
- TNFAIP3 (TNF alpha induced protein 3)
- IL6 (interleukin 6)
- CDKN1C (cyclin dependent kinase inhibitor 1C)
- MDM2 (MDM2 proto-oncogene)
- H2BC11 (H2B clustered histone 11)
- JUNB (JunB proto-oncogene, AP-1 transcription factor subunit)
- PRDX3 (peroxiredoxin 3)
- H2AC20 (H2A clustered histone 20)
- SAP18 (Sin3A associated protein 18)
- MT1G (metallothionein 1G)
- NF2 (NF2, moesin-ezrin-radixin like (MERLIN) tumor suppressor)
- CACNA1I (calcium voltage-gated channel subunit alpha1 I)
- JUND (JunD proto-oncogene, AP-1 transcription factor subunit)
- ODC1 (ornithine decarboxylase 1)
- TP63 (tumor protein p63)
- KAT6B (lysine acetyltransferase 6B)
- BAZ1A (bromodomain adjacent to zinc finger domain 1A)
- PRSS3 (serine protease 3)
- CXCL3 (C-X-C motif chemokine ligand 3)
- E2F5 (E2F transcription factor 5)
- H2AC17 (H2A clustered histone 17)
- ATF3 (activating transcription factor 3)
- CCNB2 (cyclin B2)
- ID2 (inhibitor of DNA binding 2)
- BCAR3 (BCAR3 adaptor protein, NSP family member)
- PUM2 (pumilio RNA binding family member 2)
- CCNA1 (cyclin A1)
- TNF (tumor necrosis factor)
- H2AC19 (H2A clustered histone 19)
- FAM53C (family with sequence similarity 53 member C)
- GADD45A (growth arrest and DNA damage inducible alpha)
- PPP1R15A (protein phosphatase 1 regulatory subunit 15A)
- INSL4 (insulin like 4)
- PTGS2 (prostaglandin-endoperoxide synthase 2)
- ERCC1 (ERCC excision repair 1, endonuclease non-catalytic subunit)
- PUM1 (pumilio RNA binding family member 1)
- H2AC8 (H2A clustered histone 8)
- BTG1 (BTG anti-proliferation factor 1)
- SFN (stratifin)
- CCNB1 (cyclin B1)
- CYBA (cytochrome b-245 alpha chain)
- CCN2 (cellular communication network factor 2)
- TP53 (tumor protein p53)
- MMP10 (matrix metallopeptidase 10)
- S100A9 (S100 calcium binding protein A9)
- ABL1 (ABL proto-oncogene 1, non-receptor tyrosine kinase)
- MYC (MYC proto-oncogene, bHLH transcription factor)
- TOB1 (transducer of ERBB2, 1)
- CRADD (CARD and death domain containing adaptor protein)
- E2F3 (E2F transcription factor 3)
- PHLDA2 (pleckstrin homology like domain family A member 2)
- HRAS (HRas proto-oncogene, GTPase)
- CCL20 (C-C motif chemokine ligand 20)
- CCNE1 (cyclin E1)
- ERCC2 (ERCC excision repair 2, TFIIH core complex helicase subunit)
- CSF2 (colony stimulating factor 2)
- MMP1 (matrix metallopeptidase 1)
- DRAP1 (DR1 associated protein 1)
- HSP90AB1 (heat shock protein 90 alpha family class B member 1)
- CXCL8 (C-X-C motif chemokine ligand 8)
- JUN (Jun proto-oncogene, AP-1 transcription factor subunit)
- IER3 (immediate early response 3)
